# ZSCAN2 (zinc finger and SCAN domain containing 2)

Organism: Homo sapiens
Source: ChEA3 tissue library, lymphatic
Content: genes co-expressed with the factor in samples of this tissue

Co-expressed genes (300):
TADA2A, AP005901.1, ZNF724, ENPP7P11, UNGP1, AP4S1, BANF1P3, ZNF557, RP11-390M11.1, PROB1, AC105339.1, PTGES3L, PCDHGB8P, GGNBP1, TAS2R13, CDC20B, FAM227B, GP5, C8orf34, AL049794.1, AC068044.1, DAND5, TVP23A, ACP4, ZIK1,
FANCD2OS, RPL12P11, CTD-2207O23.10, EGLN1P1, HOATZ, RP11-1134I14.4, SH3GL1P2, RP11-302B13.5, RP13-228J13.8, BCL2L14, IGLC5, RP11-172F4.2, TAF1A, METTL16, RP11-446E9.1, ZNF397, RP11-775J23.2, RPS4XP13, CTD-3035D6.1, MTND4P22, RP11-56B16.1, UBE2V1P2, NANOGNB, KRT18P36, HNRNPCP3,
S100A11P1, POM121L8P, C11orf42, HPS5, RP11-355K23B.1, KRT18P47, USP12PY, CTD-2555K7.3, HS6ST1P1, PSMD7P1, ABHD17AP4, RP11-460N20.7, TERB2, RP11-486O13.3, CTC-559E9.6, SEC14L4, HNRNPKP4, RP11-753B7.2, RP11-543P15.1, BEND3P2, ICE2P2, RP11-34P1.1, RP11-356C4.6, PROK1, ATP5MC2P4,
BMS1P9, SIRPAP1, CHRNB4, SUCLG2P2, RAB3IP, SLC16A6P1, OLA1P2, RP5-979D14.1, UBQLN4P1, SLC34A3, RP1-13D10.3, ADGRE3, RP11-169L17.3, AC115617.2, BTNL8, MAGEB10, OLIG1, CDKL4, DLK2, DACH2, CENPUP2, RP11-820K3.3, SP3P, SLC36A3, TSPAN19,
ZNF8, AC006014.7, CMTM5, COIL, AC111200.2, RP11-350J20.9, HCN1, RP11-737O24.3, SAMD5, UTP23, NUAK2, PKNOX2, AC136289.1, NUTM2E, ZNF79, MFHAS1, RP11-673D15.8, CTD-2014B16.2, GLIPR1L2, C19orf73, NHLRC4, OBSCN-AS1, RP11-386M24.4, ZNF3, ACSM6,
FNBP1P1, ST20-MTHFS, RP1L1, CTD-3148I10.9, AP000295.9, CEP104, LIN54, AC112497.1, RAD51L3-RFFL, CYP1A2, UIMC1, ZNF48, TRBV10-3, CCDC112, LLPH, CASTOR3P, RP11-153M7.3, TAS2R43, MDS2, RP11-266L9.1, POLR2D, CCDC34, KCNH5, SNHG28, ASPHD2,
NDST4, ITLN1, ADAMTS7P4, AC004980.10, ZNF555, AL023875.1, RHBDD1, BLM, SLC37A2, PEAK3, RP11-51L5.5, CRISP3, AC006946.12, RP5-837I24.1, CLPX, ZNF616, ZNF766, ZRANB3, AC006978.6, FBXL18, KLHL27, DHFR2, ODAPH, C2orf15, CTD-3006G17.2,
MAK, RPP14, PHF14, ZNF43, SCN2B, RP11-613M10.8, OTUD3, TRNT1, BLOC1S3, RGPD4, MYOZ3, DLG2, CTD-2021A8.3, THG1L, RP11-628J14.1, RNFT2, ZNF575, DBR1, AP003068.18, UNC5A, SC22CB-1E7.1, FERP1, MIR1915HG, FRAT2, NKX3-2,
AGBL1, CALM2P2, SEPTIN14, SOX11, RBM14-RBM4, SDHAP2, ADAMTS6, FAM178B, ZNF708, OTOG, HCG4P7, ZNF429, SLC6A17, ZNF620, COX18, IPO7P1, KBTBD12, TPTE2P6, HMMR, AC004951.5, ZNF565, GPR35, RP5-961K14.2, ZNF583, ABHD18,
NUP43, SLC29A4, ABHD1, SDAD1, MCM9, AP4E1, TRPM2, ERV3-1, SLC52A1, CREG2, ABRAXAS2, TREH, TCEANC2, FTO, NPAP1, SERBP1P1, WNT3, RPL3L, NIM1K, PANX2, QRSL1, ANP32A, ZNF587B, MTSS1, CDH18,
SLED1, SPSB2, APOF, RP11-174O3.3, TMEM266, DTX2P1, ZNF808, CDCA7L, FAM177B, JRKL, ZNF527, CLEC4D, MEX3B, ZBTB33, MAP2K4, SLC2A14, SEC14L6, ZNF99, TGS1, BMS1P11, CABP4, RP11-876N24.1, SLC9A4, CCDC138, SMIM14,
ZNF714, GGPS1, ZNF101, GCLC, AP1S3, PPP1R17, LRRC74B, CASP16P, AC026248.1, CTD-2245F17.3, TCF23, TAOK3, ZP3, EPS15L1, CFAP119, KLHL33, ZNF776, C10orf105, AC083899.1, TLCD3B, CTCF, LGI1, LTO1, NELFCD, PCBD2
